# regulation of histone acetylation

Organism: Homo sapiens
Source: miEAA, miRPathDB GO Biological process mature

microRNAs (12):
hsa-miR-1-3p hsa-miR-138-5p hsa-miR-145-5p hsa-miR-146a-5p hsa-miR-199a-5p hsa-miR-206 hsa-miR-21-5p hsa-miR-24-3p hsa-miR-26a-5p hsa-miR-574-3p hsa-miR-624-3p hsa-miR-9-5p
